Set: Transport of organic anions
Species: Homo sapiens
Database: Harmonizome dataset Reactome Pathways 2024
Link: https://reactome.org/PathwayBrowser/#/R-HSA-879518
Set type: pathway
Association: protein-pathway associations from curated pathways
Measurement: association by literature curation

Genes (11):
AVP SLC16A2 SLCO1A2 SLCO1B1 SLCO1B3 SLCO1C1 SLCO2A1 SLCO2B1 SLCO3A1 SLCO4A1 SLCO4C1
